GO term: ionotropic glutamate receptor complex
Species: Bos taurus
Database: Gene Ontology annotations
Description: A multimeric assembly of four or five subunits which form a structure with an extracellular N-terminus and a large loop that together form the ligand binding domain. The C-terminus is intracellular. The ionotropic glutamate receptor complex itself acts as a ligand-gated ion channel; on binding glutamate, charged ions pass through a channel in the center of the receptor complex.
Identifier: GO:0008328
Parent terms: is a monoatomic ion channel complex; is a neurotransmitter receptor complex
Child terms with annotated genes: NMDA selective glutamate receptor complex (7); AMPA glutamate receptor complex (20); kainate selective glutamate receptor complex (2)
Aspect: cellular component
Evidence codes: IEA electronic annotation

Genes annotated directly (2):
- SHISA9 (shisa family member 9): part of, IEA
- GRID2 (glutamate ionotropic receptor delta type subunit 2): part of, IEA

Further genes annotated to more specific terms (27):
ABHD6, CACNG3, CACNG4, CACNG5, CACNG7, CACNG8, CPT1C, DLG4, EPS8, GRIA1, GRIA2, GRIA3, GRIK4, GRIK5, GRIN1, GRIN2A, GRIN2B, GRIN2C, GRIN2D, GRIN3B, NRN1, OLFM3, SACM1L, SHISA6, SHISA8,
VWC2, VWC2L
